Organism: Homo sapiens
Source: Harmonizome dataset HPO Gene-Disease Associations
Set type: phenotype
Association: gene-phenotype associations by mapping disease genes to disease phenotypes
Measurement: association by data aggregation

Genes (69):
DNAAF5 AHI1 DNAAF19 NELFA NSD2 INPP5E ODAD2 SLC19A2 EVC2 COL18A1 TMEM237 DNAAF1 PIEZO2 LMNA ZIC3 DNAAF2 EVC CFC1 ZNF423 MEGF8 RPGRIP1 B9D2 B9D1 TMEM231 TCTN1
CFAP298 WT1 CSPP1 MKS1 UBR1 DNAAF11 WDPCP SPAG1 CEP290 ANKS6 GDF1 CCDC40 PRRX1 ZMPSTE24 DNAL1 DNAH5 PQBP1 CFAP53 ARL2BP ARL13B ACVR2B LETM1 HES7 TCTN2 NODAL
RPGRIP1L NEK8 CPLANE1 TMEM216 DNAAF4 ZMYND10 ODAD1 DNAI1 CRELD1 DNAH11 CCDC39 INVS CC2D2A CEP41 DNAAF3 ACTG2 TMEM67 DNAI2 OTX2

Set: dextrocardia
Link: http://compbio.charite.de/hpoweb/showterm?id=HP:0001651
